Organism: Mus musculus
Source: miEAA, NPInter mature

microRNAs (3):
- mmu-miR-499-5p
- mmu-miR-208a-3p
- mmu-miR-5624-3p

microRNA set: 5730588L14Rik
